Organism: Mus musculus
Source: Alliance of Genome Resources curated wild-type expression
Aspect: anatomical structure

Genes expressed here (6):
- Hexim1 (hexamethylene bis-acetamide inducible 1): (TS17, RNA in situ) PMID:15172687
- Hoxd1 (homeobox D1): (TS19, RNA in situ) PMID:11731253
- Hspg2 (perlecan (heparan sulfate proteoglycan 2)): (TS19, immunohistochemistry) PMID:12122449
- Pin1 (peptidyl-prolyl cis/trans isomerase, NIMA-interacting 1): (TS15, immunohistochemistry) PMID:12810604
- Sdc4 (syndecan 4): (TS20, immunohistochemistry) PMID:12122449; (TS17, immunohistochemistry) PMID:12122449
- Vcan (versican): (TS20, immunohistochemistry) PMID:12122449; (TS19, immunohistochemistry) PMID:12122449; 1 more

Further genes annotated to more specific terms (8):
Kit Prdm1 Hsp90aa1 Sycp3 Fut4 Dppa3 Ddx4 Pou5f1

Structure: hindgut dorsal mesentery
Identifier: EMAPA:16719
Parent terms: part of hindgut mesentery; part of gut dorsal mesentery
Child terms with annotated genes: primordial germ cell of dorsal mesentery (8)
